NEUROD1 (neuronal differentiation 1) (part 2 of 6)
Homo sapiens, UniBind robust binding sites

Method: ChIP-seq peaks with a well-placed motif match, within 1000 bases of a transcription start site; from most of the collection's experiments

Genes with a site, most supported first, continued:
MATCAP2, ANLN, ELMO1, EPDR1, ENSG00000226212, TRG-AS1, TRGV5P, DBNL, ENSG00000288746, POLD2, OGDH, CCM2, HUS1, CHCHD2, MIR4283-1, MIR4283-2, LINC02848, AC092634.4, ZNF736, ZNF273, ERV3-1, GUSB, CRCP, ENSG00000290090, TPST1,
KCTD7, ENSG00000284461, SBDS, LOC105375341, AC069280.1, AUTS2, POM121, AC211476.2, BAZ1B, TBL2, LIMK1, EIF4H, RCC1L, RHBDD2, HSPB1, ZP3, POMZP3, CACNA2D1, SEMA3D, CYP51A1, CYP51A1-AS1, PEX1, RBM48, CDK6, CASD1,
ASNS, CCZ1P1, ENSG00000284707, TECPR1, TMEM130, PDAP1, BUD31, ZNF394, ZKSCAN5, ZSCAN25, CASTOR3P, TSC22D4, LRCH4, FBXO24, FIS1, CUX1, SH2B2, ORAI2, ENSG00000228393, ENSG00000288914, ENSG00000289360, PUS7, CCDC71L, DNAJB9, THAP5,
DOCK4, ZNF277, FOXP2, CAPZA2, ENSG00000004866, ENSG00000229982, TSPAN12, WASL, WASL-DT, IMPDH1, ENSG00000242588, ENSG00000273270, TNPO3, TPI1P2, CEP41, COPG2, AC234644.2, MKLN1, MKLN1-AS, EXOC4, WDR91, MTPN, CREB3L2, DENND2A, ENSG00000285904,
NDUFB2, NDUFB2-AS1, EPHB6, TCAF1, CNTNAP2, ZNF282, ZNF212, KRABD3, REPIN1, ZNF775, ZNF775-AS1, CDK5, SLC4A2, AGAP3, NUB1, PRKAG2, ENSG00000290095, LINC01003, XRCC2, LMBR1, NOM1, NCAPG2, ENSG00000288985, PRAG1, TNKS,
RP1L1, MIR1322, XKR6, INTS10, LZTS1, AC023403.1, NUDT18, HR, HRURF, PPP3CC, CHMP7, LOXL2-AS1, SLC25A37, PPP2R2A, PBK, LOC100130612, POFUT3, FGFR1, ADAM9, TM2D2, LOC105379388, ENSG00000289853, SLC20A2, SMIM19, FNTA,
SPIDR, ENSG00000286878, UBXN2B, CHD7, MIR124-2HG, PDE7A, ENSG00000272192, RRS1, RRS1-DT, ENSG00000253623, SGK3, SULF1, TRAM1, LACTB2-AS1, LACTB2, XKR9, ENSG00000285579, KCNB2, TERF1, STAU2, ELOC, TMEM70, ENSG00000270866, LINC01109, TPD52,
ENSG00000253677, ZFAND1, LRRCC1, RBIS, ENSG00000227753, RMDN1, NBN, NECAB1, RUNX1T1, LOC102724710, DPY19L4, ENSG00000253105, RPL30, ENSG00000288752, YWHAZ, KLF10, LOC101927245, AZIN1, ENSG00000289653, ENSG00000253320, AC025370.1, AP000428.2, EBAG9, EBAG9UORF, LINC01609,
EIF3H, TAF2, AP005717.2, DERL1, ENSG00000243498, ATAD2, NTAQ1, NSMCE2, WASHC5, LOC105375750, NDRG1, TRAPPC9, PTP4A3, ASTILCS, JRK, LY6E, LY6S-AS1, ZNF696, ENSG00000272172, RHPN1-AS1, MAFA, ZC3H3, RN7SKP175, AC067930.8, EEF1D,
TIGD5, CYC1, HGH1, MROH1, ARHGAP39, AF235103.3, KANK1, PLPP6, PDCD1LG2, KDM4C, PTPRD, PTPRD-DT, MPDZ, AL162386.2, ENSG00000288876, FREM1, AL512643.2, ENSG00000215237, ENSG00000291185, PSIP1, CNTLN, ACER2, AL391834.3, FOCAD, FOCAD-AS1,
ELAVL2, AL161628.1, IFT74, PLAA, AL360014.1, KCTD10P1, ACO1, SPINK4, KIF24, DNAI1, FAM219A, SIGMAR1, FANCG, TPM2, TMEM8B, GNE, FRMPD1, DCAF10, SHB, ENSG00000255872, LOC105376060, ZNF658, APBA1, AL162412.1, SMC5,
ENSG00000268364, ENSG00000289163, CEMIP2, VPS13A, VPS13A-AS1, GAS1RR, AL772337.2, CDK20, GADD45G, ENSG00000285907, ENSG00000289123, BICD2, ZNF510, CTSV, TSTD2, NCBP1, XPA, FOXE1, TRMO, AL499604.1, TBC1D2, SEC61B, ALG2, FKTN, FKTN-AS1,
ENSG00000234323, CTNNAL1, PTBP3, SNX30, SNX30-DT, ENSG00000234692, TRIM32, ASTN2, PHF19, DAB2IP, RBM18, MRRF, GOLGA1, SCAI, GAPVD1, DENRP4, LRSAM1, RPL12, NIBAN2, STXBP1, TOR2A, FPGS, BBLN, SET, ENSG00000234705,
ZDHHC12, ENSG00000223478, ZER1, PHYHD1, CRAT, PTPA, IER5L, LOC124900275, ASB6, UBE2V1P4, GPR107, ENSG00000289226, FAM78A, ENSG00000289000, PRRC2B, POMT1, NTNG2, RALGDS, SURF1, SURF2, VAV2, RNU6ATAC, MRPS2, PIERCE1, LINC02846,
PMPCA, ENTR1, EDF1, ENSG00000148362, NPDC1, EXD3, NOXA1, DPH7, AKAP17A, ENSG00000196433, ARSF, ENSG00000230249, RAB9A, GPM6B, MOSPD2, FANCB, PHKA2, ENSG00000286724, SH3KBP1, LOC124905258, MBTPS2, CXorf58, APOO, KLHL15, DDX3X,
CASK, FUNDC1, ENSG00000288759, NDUFB11, RBM10, UBA1, CXXC1P1, ZNF182, SPACA5, ZNF630, AC244636.3, RBM3, AC115618.1, SUV39H1, PQBP1, TIMM17B, SLC35A2, PIM2, WDR45, ENSG00000288053, GPKOW, PLP2, CCDC22, MAGEH1, MIR4536-2,
MIR4536-1, SPIN4, EFNB1, PJA1, IGBP1, ITGB1BP2, PHKA1, JPX, ENSG00000274430, ENSG00000276784, FTX, PBDC1, COX7B, PGK1, ATP7A, ENSG00000248503, DIAPH2-AS1, GLA, HNRNPH2, NXT2, ACSL4, ENSG00000289365, LINC03098, SLC25A5, SLC25A5-AS1,
CUL4B, MCTS1, MEMO1P4, MBNL3, MOSPD1, MIR505, EOLA2, EOLA2-DT, GABRQ, ZNF185, ATP2B3, SSR4, ARHGAP4, LAGE3, FAM3A, ENSG00000114374, DDX3Y, ENSG00000241859, LINC01409, ENSG00000291215, AL645608.2, KLHL17, HES4, SDF4, B3GALT6,
AL139287.1, MRPL20, ANKRD65, NADK, TMEM52, CEP104, DFFB, ENSG00000285629, ACOT7, ERRFI1, ENSG00000238290, RERE, SLC2A5, SPSB1, BX323043.1, LINC02606, UBE4B, KIF1B, CENPS, CENPS-CORT, AL139424.1, PEX14, LINC01647, PLOD1, LRRC38,
KAZN, CASP9, DDI2, FBLIM1, EPHA2, ENSG00000291077, FBXO42, NECAP2, CROCCP3, ENSG00000186301, CROCCP2, IFFO2, ENSG00000289402, HSPG2, CDC42, ENSG00000285752, HNRNPR, TCEA3, PITHD1, ELOA-AS1, LYPLA2, GALE, HMGCL, ENSG00000215905, NIPAL3,
RPL26P8, AL445648.1, PAFAH2, EXTL1, CD52, ARID1A, CHMP1AP1, PPP1R8, ENSG00000286433, SESN2, ENSG00000229388, AL360012.1, RNU11, YTHDF2, ENSG00000289291, ENSG00000277916, SRSF4, MATN1-AS1, LINC01778, KHDRBS1, DCDC2B, MTMR9LP, HDAC1, S100PBP, YARS1,
AL031602.2, RNF19B, ZNF362, MIR3605, TMEM35B, ENSG00000284773, ZMYM1, PSMB2, CLSPN, THRAP3, LSM10, POU3F1, AKIRIN1, NDUFS5, RNA5SP44, PABPC4-AS1, SNORA55, HEYL, CAP1, NFYC, ENSG00000272145, SLFNL1-AS1, SLFNL1, ENSG00000215893, SCMH1,
SCMH1-DT, HIVEP3, ZMYND12, PPCS, PPIH, YBX1, ENSG00000285728, P3H1, C1orf50, ENSG00000283580, TMEM269, ZNF691, ZNF691-DT, ENSG00000288955, EBNA1BP2, CFAP57, MIR6733, MED8, SZT2, ATP6V0B, ENSG00000285649, B4GALT2, CCDC24, RNU5D-1, KIF2C,
RPS8, AL592166.1, SNORD55, PLK3, MUTYH, ENSG00000234379, GPBP1L1, TMEM69, MAST2, AL358075.1, RAD54L, EFCAB14, LINC00853, ENSG00000225506, STIL, CMPK1, ELAVL4, TTC39A, ZYG11A, ENSG00000227644, NDC1, LRRC42, TCEANC2, MIR4781, ACOT11,
ENSG00000260971, DAB1, ATG4C, ALG6, ROR1, CACHD1, RAVER2, DNAI4, ENSG00000289394, RNU6-1031P, GADD45A, GNG12-AS1, RPE65, DEPDC1, DEPDC1-AS1, LRRC40, ZZZ3, ADH5P2, ADGRL2, PRKACB, ENSG00000271576, SAMD13, CTBS, ENSG00000284882, ENSG00000289881,
SSX2IP, SH3GLB1, CLCA4-AS1, HS2ST1, SELENOF, LRRC8D, ENSG00000272931, ENSG00000225446, LINC02609, BTBD8, RPAP2, GLMN, EVI5, DR1, CNN3, ENSG00000235501, SNX7, SLC35A3, AC118553.1, ENSG00000283761, TRMT13, SASS6, CDC14A, PRMT6, MIR7852,
PRPF38B, ENSG00000290126, STXBP3, GPSM2, CLCC1, GNAI3, ENSG00000290117, GNAT2, RBM15, RBM15-AS1, SLC16A4, LAMTOR5-AS1, LRIF1, AL360270.3, CEPT1, DRAM2, CHIA, WDR77, ATP5PB, INKA2, PPM1J, ENSG00000261595, AL137856.1, SYT6, CD58,
CD101-AS1, VTCN1, MAN1A2, WDR3, GDAP2, PHGDH, ZNF697, NBPF15, PIAS3, PEX11B, GNRHR2, PRKAB2, ENSG00000180867, AC242426.2, ACP6, GOLPH3L, CDC42SE1, LYSMD1, ENSG00000163156, PSMD4, ZNF687, RFX5, RFX5-AS1, CGN, FLG-AS1,
S100A15A, GATAD2B, LOC101928059, CRTC2, AL358472.4, TPM3, CFAP141, UBAP2L, LTAP1, ATP8B2, AL592078.1, KCNN3, PMVK, AL451085.1, PBXIP1, PYGO2, ENSG00000271380, FLAD1, THBS3-AS1, THBS3, GBA1, ENTREP3, CLK2, ASH1L, MSTO1,
SNORA80E, LMNA, PMF1, PMF1-BGLAP, PAQR6, TMEM79, SMG5, GLMP, GPATCH4, METTL25B, ISG20L2, NTRK1, MIR765, FCRL3-AS1, SLAMF9, CASQ1, PEA15-AS1, PEX19, PFDN2, NIT1, SDHC, AL831711.1, DUSP12, DDR2, PBX1,
RXRG, LRRC52, FAM78B, TADA1, POU2F1, ENSG00000272205, LINC00970, SLC19A2, Z99572.1, SCYL3, FMO6P, ENSG00000231424, PRRC2C, PIGC, PRDX6-AS1, COP1, ENSG00000236021, RASAL2, SNORA63, SOAT1, TOR1AIP1, AL353708.3, ENSG00000261831, CEP350, AL353708.1,
ENSG00000228918, RGS16, RGS8, ENSG00000226570, APOBEC4, TSEN15, IVNS1ABP, ENSG00000273004, RN7SKP156, RGS2, RO60, UCHL5, CRB1, C1orf53, NEK7, CACNA1S, TNNT2, TNNI1, LOC124904582, PHLDA3, PPP1R12B, RNU6-89P, MYOG, LINC01353, PIK3C2B,
CNTN2, NUCKS1, RASSF5, YOD1, PFKFB2, CD55, CD46, ENSG00000203709, TRAF3IP3, C1orf74, UTP25, ENSG00000203706, KCNH1, ENSG00000234233, AL356310.1, PPP2R5A, LINC02608, NENF, LOC105372906, SMYD2, EPRS1, RAB3GAP2, DEGS1, CNIH4, ENAH,
ENSG00000289602, LOC102723834, SRP9, H3-3A, ENSG00000272562, ENSG00000223282, ENSG00000177770, STUM, PSEN2, ENSG00000288674, ENSG00000228525, CTSBP1, RPS18P3, WNT9A, C1orf35, GUK1, IBA57, TRIM11, ENSG00000229367, URB2, TAF5L, TTC13, ARV1, ENSG00000287450, EGLN1,
MAP10, MAP3K21, ENSG00000236244, LINC01132, AL732292.2, TOMM20, SNORA14B, RBM34, ENSG00000289114, TBCE, LOC124904559, B3GALNT2, GNG4, LYST, ENSG00000229291, ADH5P3, AL358176.4, AKT3, ENSG00000225401, DESI2, DRC8, TFB2M, CNST, SCCPDH, LOC105373273,
PGBD2, LARP4B, WDR37, IDI1, PITRM1, ASB13, ANKRD16, RPL32P23, RBM17, USP6NL, USP6NL-AS1, ECHDC3, DHTKD1, SEC61A2, PHYH, PRPF18, ENSG00000235410, FAM107B, CDNF, HSPA14, MSANTD7, ACBD7, CACNB2, SKIDA1, MLLT10,
AL513128.3, RNA5SP304, PRTFDC1, ENSG00000285859, HIRAP1, PDSS1, SELENOOLP, ENSG00000279212, AL160291.1, ENSG00000213770, KIF5B, EPC1, EPC1-AS1, ENSG00000233825, PARD3, ENSG00000226386, CREM, AL392046.1, ENSG00000287528, FZD8, ENSG00000290535, SEPTIN7P9, ZNF37BP, ZNF32, WASHC2C,
ENSG00000290460, PARGP1, TIMM23, ENSG00000254929, MAPK8, TIMM23B-AGAP6, TIMM23B, PARG, CSTF2T, TFAM, PHYHIPL, CCDC6, JMJD1C, JMJD1C-AS1, HERC4, RUFY2, SLC25A16, STOX1, PALD1, LINC02622, UNC5B, CDH23, PSAP, ASCC1, ANAPC16,
MCU, MIR4676, CFAP70, SEC24C, LOC124902453, ZSWIM8, AC018511.1, ZNF503-AS1, POLR3A, AC010163.3, PPIF, NUTM2B-AS1, NUTM2E, LOC642361, TMEM254, ENSG00000230091, GHITM, RGR, STAMBPL1, LIPA, RPP30, FGFBP3-AS1, FGFBP3, HELLS, SORBS1,
ALDH18A1, TCTN3, TM9SF3, ARHGAP19, ARHGAP19-SLIT1, FRAT2, ENSG00000225850, AL355490.2, CRTAC1, R3HCC1L, LOXL4, GOT1, GOT1-DT, SLC25A28, ENSG00000260475, COX15, CUTC, ENSG00000285932, SEMA4G, MRPL43, TWNK, LZTS2, AL133387.2, POLL, DPCD,
FBXW4, AC010789.2, FGF8, CUEDC2, TRIM8, ENSG00000272933, CFAP43, CFAP58, CFAP58-DT, XPNPEP1, ADD3, ADD3-AS1, NHLRC2, DCLRE1A, ATRNL1, PNLIP, PNLIPRP1, PDZD8, AL139407.1, CACUL1, NANOS1, LINC03036, EIF3A, ENSG00000289126, DENND10,
SFXN4, PRDX3, MIR4681, TIAL1, MCMBP, RN7SKP167, FGFR2, AC009988.1, C10orf88, PSTK, OAT, FAM53B, AL731577.1, DOCK1, INSYN2A, EBF3, MIR6743, SIRT3, PSMD13, DEAF1, TMEM80, TALDO1, SLC25A22, PANO1, PIDD1,
PNPLA2, LINC02688, BRSK2, DUSP8, CD81, CD81-AS1, TSSC4, KCNQ1OT1, NAP1L4, CARS1, AC108448.3, FHIP1B, CNGA4, SMPD1, APBB1, ARFIP2, TIMM10B, ENSG00000283977, AC107884.2, PPFIBP2, EIF3F, ENSG00000255159, ENSG00000289518, SBF2, ADM,
EIF4G2, LOC101928053, ZBED5, ZBED5-AS1, ENSG00000255400, BTBD10, CYP2R1, LINC02682, AC124798.1, HPS5, GTF2H1, SPTY2D1, ZDHHC13, PRMT3, FANCF, LIN7C, BDNF-AS, KIF18A, METTL15, ELP4, IMMP1L, ENSG00000281880, ENSG00000285283, LOC124902847, QSER1,
CSTF3, CSTF3-DT, AL049629.1, ENSG00000284969, SLC1A2-AS2, TRIM44, ENSG00000280321, IFTAP, RAG2, TTC17, AC087276.2, EXT2, PRDM11, LINC02716, SLC35C1, MAPK8IP1, AMBRA1, MADD-AS1, PSMC3, AC090559.2, KBTBD4, NDUFS3, PTPRJ, CNOT12, SLC43A1,
CLP1, SELENOH, ENSG00000254732, OSBP, STX3, MRPL16, TMEM109, TMEM109-DT, TMEM132A, ENSG00000256196, VWCE, TKFC, DDB1, LRRC10B, MIR4488, ENSG00000279878, SYT7, RPLP0P2, AHNAK, AP001363.2, TUT1, ENSG00000255508, UBXN1, HNRNPUL2, HNRNPUL2-BSCL2,
SLC22A8, NAA40, RNU6-45P, OTUB1, FLRT1, AP006333.1, FERMT3, DNAJC4, VEGFB, AP001453.1, PPP1R14B, PPP1R14B-AS1, GPR137, PRDX5, TRMT112, CCDC88B, LINC02723, CDC42BPG, ATG2A, GPHA2, ZNHIT2, AP003068.3, ENSG00000278952, POLA2, ENSG00000285816,
AP000944.6, CDC42EP2, LOC105369344, DPF2, SLC25A45, MALAT1, AP000769.2, ENSG00000279093, FAM89B, ENSG00000290026, MAP3K11, PCNX3, RELA, RELA-DT, AP5B1, CFL1, KLC2, RAB1B, ENSG00000254762, RIN1, B4GAT1, B4GAT1-DT, SLC29A2, PELI3, CTSF,
RCE1, LRFN4, POLD4, AP003419.2, PPP1CA, CORO1B, PITPNM1, NDUFV1-DT, ENSG00000231793, FAM86C2P, NDUFS8, GLTC1, PPP6R3, FADD, CTTN, ENSG00000246889, AP001271.1, FAM86C1P, ENSG00000291186, ANAPC15, ARAP1, STARD10, FAM168A, PLEKHB1, PAAF1,
ENSG00000280269, PGM2L1, AP001085.1, MIR548AL, RNF169, TPBGL, RNA5SP344, THAP12, GVQW3, EMSY, ENSG00000291249, AP003119.1, CAPN5, PCF11, EED, SMCO4, ENSG00000245552, ARHGAP42, ARHGAP42-AS1, GUCY1A2, RAB39A, RNA5SP349, ARHGAP20, LAYN, RBM7,
C11orf71, ENSG00000255663, CADM1-AS1, CADM1, ENSG00000236437, BUD13, BUD13-DT, ENSG00000280143, PCSK7, RNF214, ENSG00000271412, LOC105369515, AP000757.2, FXYD2, ARCN1, MIR6716, RPS25, TRAPPC4, ENSG00000283704, ENSG00000289124, CBL, NECTIN1, ENSG00000254854, OAF, ENSG00000289391,
GRAMD1B, FYRD1, ESAM-AS1, ROBO4, PKNOX2, PKNOX2-DT, AP000842.1, ST3GAL4, ADAMTS8, SNX19, LINC02743, LINC02731, JAM3, ENSG00000254481, GLB1L2, ENSG00000285735, WNK1, FBXL14, LINC00940, TEX52, TEAD4, TSPAN9, FGF23, FERRY3, RAD51AP1,
KCNA6-AS1, NTF3, ANO2, CD27-AS1, CHD4, ENSG00000285238, LPAR5, GNB3, LRRC23, ENO2, ATN1, U47924.1, LPCAT3, PEX5, AC018653.1, LINC02449, GABARAPL1, SMIM10L1, AC134349.1, ETV6, CREBL2, HEBP1, HTR7P1, AC023790.2, ERP27,
EPS8, MGST1, KCNJ8, C2CD5, ENSG00000250166, KRAS, RASSF8-AS1, INTS13, FGFR1OP2, LINC02386, CAPRIN2, LINC00941, AC010198.1, TSPAN11, ENSG00000256176, SINHCAF, DENND5B, RPL31P50, AC087588.2, ALG10B, ABCD2, TWF1, ARID2, SLC38A1, AC008035.1,
RPAP3, ENSG00000257433, TMEM106C, ENSG00000279840, SENP1, OR5BT1P, CACNB3, DDX23, FKBP11, ARF3, ENSG00000272822, PRKAG1, KMT2D, ENSG00000258017, TUBA1B, ENSG00000291295, MCRS1, FMNL3, TMBIM6, NCKAP5L, BCDIN3D-AS1, SMARCD1, DIP2B, POU6F1, SCN8A,
ACVR1B, TAMALIN, NR4A1, ATG101, AAAS, SP1, TARBP2, AC023509.3, ATF7, ATF7-NPFF, ENSG00000273046, CMARR, RN7SL390P, ENSG00000289854, ZNF385A, AC027287.2, GDF11, ORMDL2, SARNP, ERBB3, NABP2, CS, ENSG00000257303, PAN2, BAZ2A,
TAC3, INHBE, LOC124902947, ARHGAP9, PIP4K2C, ARHGEF25, SLC26A10P, AVIL, ATP23, USP15, MIR6125, AVPR1A, SRGAP1, TBC1D30, LINC02454, AC107308.1, TMBIM4, ENSG00000228144, SLC35E3, MDM2, CPSF6, CCT2, MIR3913-1, MIR3913-2, BEST3,
RAB3IP, MYRFL, KRR1, OSBPL8, ENSG00000257526, PAWR, ENSG00000258048, MIR618, LOC102724680, RLIG1, TMTC3, CEP290, DUSP6, ENSG00000139323, POC1B-GALNT4, ENSG00000286021, LINC02412, NUDT4, MRPL42, SOCS2-AS1, CEP83, CEP83-DT, TMCC3, NDUFA12, USP44,
NEDD1, LINC02453, UTP20, AC026108.2, C12orf42, NFYB, ENSG00000277715, TCP11L2, RIC8B, ENSG00000257545, CRY1, AC078929.1, AC007649.1, ABTB3, PWP1, PRDM4-AS1, FICD, LINC01498, SART3, CORO1C, SSH1, GIT2, ATP2A2, ENSG00000289311, ANAPC7,
ARPC3, VHRT, ENSG00000244060, NAA25, HECTD4, PTPN11, AC004551.1, DDX54, RITA1, TBX3, AC083806.2, FBXO21, RFC5, PEBP1, HSPB8, RN7SKP197, PRKAB1-AS1, RAB35, RAB35-AS1, RPS20P31, COX6A1, ENSG00000111780, CABP1, UNC119B, ACADS,
SPPL3, ENSG00000286493, P2RX4, ORAI1, TMEM120B, RHOF, CFAP251, LINC02985, VPS33A, ENSG00000256861, CLIP1, RSRC2, KNTC1, AC027290.1, KMT5A, RILPL1, DDX55, ENSG00000256827, LOC105370047, ENSG00000279527, LOC124903045, SCARB1, TMEM132C, STX2, RAN,
ENSG00000279283, PUS1, ENSG00000255992, EP400, AC137590.2, EP400P1, NOC4L, DDX51, AC138466.1, LINC02361, AC148476.1, FBRSL1, PXMP2, POLE, ENSG00000256632, RNA5SP379, GOLGA3, ZNF268, IFT88, LOC105370103, EEF1AKMT1, LATS2, SAP18, LOC124900339, LOC101928764,
MIPEPP3, ZDHHC20, ENSG00000289217, SACS, PARP4, ENSG00000186184, ENSG00000289569, UBL3, ENSG00000286286, HSPH1, B3GLCT, PDS5B, MAB21L1, ALG5, PROSER1, NHLRC3, COG6, ENSG00000229473, KBTBD6, KBTBD6-DT, NAA16, DGKH, CHCHD2P11, CCDC122, LACC1,
SLC25A30, ENSG00000251015, COG3, MED4, RB1, RB1-DT, LINC00462, FNDC3A, AL161421.1, RCBTB1, VPS36, DIAPH3, DIAPH3-AS1, RPL12P34, BORA, MZT1, LOC100288208, ENSG00000226240, ENSG00000287018, FBXL3, MYCBP2-AS1, AC001226.1, RBM26, RBM26-AS1, NDFIP2,
NDFIP2-AS1, SLITRK5, MIR4500HG, ENSG00000234660, GPR180, ABCC4, UGGT2, MBNL2, IPO5, RPL7L1P12, PCCA, ENSG00000274605, GGACT, FGF14-IT1, FGF14-AS2, IRS2, AL162497.1, NAXD, NAXD-AS1, MIR8075, ADPRHL1, DCUN1D2, SLC9D1, TFDP1, AL355075.6,
ENSG00000238344, ANG, RNASE4, ENSG00000259171, METTL17, HNRNPC, RN7SL650P, TRAJ24, TRAJ23, DAD1, PRMT5, PRMT5-DT, CDH24, LOC105370705, ACIN1, C14orf119, SLC22A17, ENSG00000157306, ENSG00000273618, NRL, DCAF11, RNF31, PSME2, ENSG00000259529, IPO4,
AL136295.17, CHMP4A, ENSG00000254692, KHNYN, CBLN3, SDR39U1, ENSG00000258744, AL079343.1, LINC01551, SCFD1, DTD2, ENSG00000203546, ARHGAP5, ENSG00000258655, NPAS3, SNX6, CFL2, ENSG00000151327, PPP2R3C, PRORP, ENSG00000258790, MBIP, AL132857.1, FBXO33, LOC105370460,
PRPF39, PRPF39-DT, FKBP3, MIS18BP1, LRR1, KLHDC2, RN7SL2, AL627171.1, ENSG00000282885, ARF6, SOS2, CDKL1, AL359397.1, NIN, AL139317.3, LOC102723670, PELI2, AL138995.1, ENSG00000258592, AL355834.2, TIMM9, KIAA0586, JKAMP, L3HYPDH, DHRS7,
SIX4, ENSG00000258656, TRMT5, SLC38A6, CDC50B, SGPP1, SYNE2, MIR548H1, ESR2, HSPA2, ENSG00000259160, FUT8, ENSG00000276116, LOC107984709, ACTN1, ACTN1-DT, GALNT16, AL359317.1, SMOC1, SLC8A3, COX16, PCNX1, AC004825.2, SIPA1L1-AS1, MIR7843,
AC004828.2, AL392024.1, DCAF4, ENSG00000133961, MIDEAS, YLPM1, FOS, TTLL5, ERG28, GPATCH2L, AC016526.4, VASH1, ENSG00000258569, AF111169.1, ENSG00000258301, ANGEL1, AC007375.3, ZDHHC22, ENSG00000258552, TMEM63C, ENSG00000201384, SNW1, SLIRP-OT1, STON2, ENSG00000258675,
AL135746.1, SPATA7, ENSG00000258752, FOXN3, RN7SKP107, PSMC1, NRDE2, AL139193.1, PPP4R3A, ENSG00000278342, CPSF2, NDUFB1, RNU6-366P, SLC24A4, LGMN, CHGA, ITPK1, GSC, DICER1, DICER1-AS1, AL356017.1, ENSG00000287111, SNHG10, SCARNA13, C14orf132,
BDKRB1, ATG2B, GSKIP, AK7, PAPOLA, ENSG00000260806, VRK1, AL110504.1, WARS1, WDR25, DYNC1H1, ZNF839, CKB, KLC1, AL049840.5, KIF26A, ENSG00000258748, ENSG00000289840, LINC02691, ADSS1, AL583722.2, AKT1, AL583810.3, HERC2P2, CYFIP1,
NDN, UBE3A, AC100836.1, GABRA5, OCA2, ENSG00000271616, ENSG00000291258, NSMCE3, CHRNA7, ARHGAP11A, ENSG00000262728, ARHGAP11A-SCG5, NOP10, NUTM1, LPCAT4, GJD2, GJD2-DT, SPRED1, THBS1, PLCB2, INAFM2, KNL1, RHOV, ENSG00000274798, ENSG00000251161,
AC020661.2, EXD1, CHP1, RPAP1, AC073657.1, AC090510.2, TTBK2, PDIA3, CATSPER2P1, SERF2, HYPK, ENSG00000262560, WDR76, SPG11, TRIM69, AC051619.4, ENSG00000259433, AC025580.3, AFG2B, SEMA6D, SLC12A1, MYEF2, CTXN2, RNA5SP395, MYO5A,
PYGO1, ENSG00000285805, RFX7, ZNF280D, LINC03065, LINC01413, RNF111, ENSG00000259564, AC126323.3, TPM1, ENSG00000259498, LACTB, USP3, DAPK2-AS1, CIAO2A, PPIB, OAZ2, PIF1, SPG21, SLC51B, CLPX, PARP16, MAP2K1, ZWILCH, RPL4,
ENSG00000259347, ENSG00000245750, MIR629, TLE3, CELF6, ENSG00000273025, ARIH1, ENSG00000261423, REC114, NPTN-IT1, STOML1, LOC124900366, ENSG00000260103, ARID3B, ENSG00000261606, SCAMP5, SIN3A, ENSG00000260235, AC105020.6, LOC101929408, UBE2Q2, TMEM266-AS1, ENSG00000259581, TSPAN3, HMG20A,
PEAK1, CSPG4P13, ENSG00000290664, AC104758.4, ENSG00000291296, CIB2, HYKK, CHRNA5, MORF4L1, MTHFS, AC015871.7, ST20-MTHFS, ENSG00000288604, MEX3B, ENSG00000260836, RAMAC, NMB, AC012291.2, AC021739.2, KLHL25, MIR548AP, AGBL1, MRPL46, ABHD2, AC013565.3,
RNU7-195P, ENSG00000259677, IDH2, AC124248.2, SV2B, AC127520.1, CRAT37, ENSG00000289066, SLCO3A1, FAM174B, NR2F2, LYSMD4, RNU6-807P, TM2D3, ENSG00000289028, DDX11L10, HBAP1, LUC7L, MRPL28, DECR2, CAPN15, WDR90, ENSG00000228201, ANTKMT, LMF1,
SSTR5, SSTR5-AS1, ENSG00000259910, UBE2I, AC120498.9, UNKL-AS1, TELO2, NME3, HAGH, FAHD1, MEIOB, RPS2, ENSG00000255198, ENSG00000255513, SNORA78, NOXO1, RAB26, E4F1, LOC101929566, FLYWCH1, FLYWCH1-AS1, KREMEN2, GREP1, LOC124903629, LINC00921,
ENSG00000290183, TIGD7, ZNF75A, ZNF174, ZSCAN32, NAA60, ENSG00000263212, MIR6126, SLX4, DPPA3P6, CREBBP, LINC01569, TFAP4, PAM16, CORO7-PAM16, CORO7, CDIP1, SEPTIN12, SMIM22, ENSG00000260338, ABAT, ENSG00000260350, HAPSTR1, GRIN2A, ENSG00000263179,
CPPED1, BFAR, PKD1P6, AC126763.1, MIR3180-4, MPV17L, ENSG00000261130, ENSG00000241067, NOMO3, AC009152.6, RPL7P47, ENSG00000259929, TMC7, ENSG00000280265, GDE1, KNOP1, IQCK, GPRC5B, ACSM3, AC005632.6, OTOA, UQCRC2, AC092119.2, USP31, GGA2,
PALB2, DCTN5, LCMT1, LCMT1-AS1, ZKSCAN2, ZKSCAN2-DT, LOC100128079, LOC124900376, RNY1P10, XPO6, ATXN2L, AC145285.3, ATP2A1, ATP2A1-AS1, ENSG00000290680, SLC7A5P1, ENSG00000288632, KIF22, MAZ, AC009133.2, MVP, KCTD13, ENSG00000247735, LOC112694756, PPP4C,
AC012645.4, ZNF768, ENSG00000278922, ZNF688, AC002310.2, ENSG00000288983, PRR14, FBRS, SRCAP, SRCAP-AS1, SETD1A, AC135048.3, ZNF843, AC074050.4, HDIP1, N4BP1, ENSG00000289119, CBLN1, SYNAGE, ADCY7, AC007608.2, ENSG00000205414, ENSG00000260249, LINC02168, AC025810.1,
LOC102723323, ENSG00000260057, ENSG00000283304, ENSG00000245694, IRX5, MMP2, BBS2, MT1X, ENSG00000259827, AC012181.2, NLRC5, PLLP, AC018552.3, CFAP263, GINS3, AC009118.2, SLC38A7, AC010542.4, DYNC1LI2, DYNC1LI2-DT, TRADD, FBXL8, RIPOR1, ACD, PARD6A,
CENPT, NRN1L, PSKH1, ENSG00000261884, AC099521.1, UTP4, CHTF8, DERPC, NIP7, COG8, TMED6, ENSG00000259900, TERF2, PDXDC2P-NPIPB14P, PDXDC2P, ENSG00000290709, EXOSC6, AARS1, DDX19B, ST3GAL2, FCSK, ENSG00000279569, ENSG00000279123, HYDIN, CALB2,
PHLPP2, AC009097.4, IST1, PMFBP1, AC009053.2, PDPR2P, AC099508.1, BCAR1, CFDP1, GABARAPL2, KARS1, ENSG00000166848, ATMIN, ENSG00000260213, C16orf46, ENSG00000245059, GAN, ENSG00000289067, HSBP1, CDH13-AS2, ENSG00000288849, OSGIN1, HSDL1, DNAAF1, USP10,
CRISPLD2, AC092275.1, LINC00311, CLMB, RNU1-103P, MAP1LC3B, KLHDC4, SLC7A5, BANP, MVD, SNAI3-AS1, RNF166, CTU2, CDT1, LOC101927793, ZNF778, ZNF778-DT, ENSG00000287351, ANKRD11-DT, RPL13, ENSG00000200084, DPEP1, SPATA2L, DBNDD1, PRDM7,
RPH3AL-AS1, LIAT1, LOC105371430, VPS53, AC087392.5, ENSG00000280408, PITPNA, SLC43A2, RILP, MIR22HG, SMG6, SRR, SGSM2, ENSG00000289388, CLUH, AC005696.1, EMC6, TAX1BP3, CAMKK1, ARRB2, PSMB6, ENSG00000230201, SPAG7, AC004771.4, ENSG00000262678,
ZNF594, ZNF594-DT, NUP88, RPAIN, C1QBP, WSCD1, XAF1, ENSG00000279812, PHF23, YBX2, GPS2, KCTD11, TMEM95, AC026954.3, TNK1, PLSCR3, AC113189.1, CHRNB1, ZBTB4, SENP3, SHBG, KDM6B, CYB5D1, RNF227, ENSG00000263620,
KRABD2, AC135178.4, RPL26, ENSG00000263809, ENSG00000288750, NDEL1, GAS7, MYH3, AC002347.1, ARHGAP44, ARHGAP44-AS1, COX10, COX10-DT, HS3ST3B1, PMP22, LOC124903931, ENSG00000279660, ENSG00000251537, AC005324.5, ADORA2B, NCOR1, ZNF624, AC098850.2, COPS3, RPL13P12,
MED9, RASD1, AC020558.2, SMCR5, ENSG00000280198, GID4, ATPAF2, DRG2, ALKBH5, MIEF2, EVPLL, AC124066.1, RNF112, RPL17P43, ALDH3A2, USP22, DHRS7B, LINC03146, TNFAIP1, IFT20, SEBOX, SLC13A2, ALDOC, SPAG5, ENSG00000227543,
BLTP2, NUFIP2, TP53I13, ENSG00000290082, GIT1, AC104564.5, NSRP1, AC104984.2, hsa-mir-423, MIR423, MIR3184, GOSR1, AC011840.3, ENSG00000279431, AC005562.1, ENSG00000248121, ENSG00000290395, CRLF3, MIR365BHG, RHOT1, LNCMB1, ENSG00000280020, AC026620.1, CDK5R1, ENSG00000263435,
NLE1, PEX12, AP2B1, RASL10B, MRPL45, SRCIN1, MIR4726, RPL23, SNORA21, MED1, NR1D1, ENSG00000287644, ENSG00000264488, KRTAP1-5, KRTAP1-3, KRTAP4-16, KRTAP4-12, KRTAP4-5, KRTAP4-4, KRTAP4-3, KRTAP4-2, KRTAP4-1, KRTAP9-1, ENSG00000248807, KRTAP9-8,
KRTAP9-4, KRTAP9-9, ENSG00000229351, ENSG00000278954, NT5C3B, NKIRAS2, DNAJC7, C17orf113, STAT5B, AC099811.5, HSD17B1-AS1, TUBG1, RETREG3, EZH1, PSME3, LINC00910, ARL4D, DHX8, ETV4, TMEM101, HROB, RUNDC3A, SLC25A39, LOC124904009, HEXIM1,
AC142472.1, HEXIM2, ENSG00000224505, MAP3K14, ENSG00000291175, ENSG00000264070, KANSL1, CDC27, SCRN2, CDK5RAP3, UBE2Z, ENSG00000248278, NGFR-AS1, SLC35B1, AC015795.1, FAM117A, KAT7, TMEM92-AS1, RSAD1, WFIKKN2, TOB1, TOB1-AS1, NME2, MBTD1, SCPEP1,
MSI2, MRPS23, CUEDC1, VEZF1, ENSG00000280233, TSPOAP1-AS1, SEPTIN4, LOC124904154, TRIM37, LOC124904039, YPEL2, ENSG00000265313, CLTC, AC091271.1, APPBP2, ENSG00000259349, PPM1D, TLK2, DCAF7, ENSG00000288894, MAP3K3, LIMD2, ENSG00000279369, STRADA, PSMC5,
FTSJ3, ERN1, ENSG00000289957, DDX5, CEP95, ENSG00000265982, RGS9, AXIN2, CEP112, CACNG5, RPL36AP48, AC007448.3, BPTF, ENSG00000237854, LOC124904048, ENSG00000291214, ARSG, WIPI1, ENSG00000267653, ENSG00000227036, SLC39A11, VCF1, MTNAP1, SDK2, BTBD17,
NHERF1, ENSG00000266036, MIR3615, USH1G, OTOP2, AC011933.4, CASKIN2, TSEN54, H3-3B, UNK, MIR4738, AC087289.4, LOC105274304, MXRA7, JMJD6, METTL23, AC111182.1, LOC112268198, SYNGR2, ENSG00000267676, USP36, TIMP2, RBFOX3, CBX2, AC100791.2,
CBX4, LOC124904072, ENSG00000279259, ACTG1, ENSG00000289182, FAAP100, PDE6G, AC139530.1, ENSG00000262660, MRPL12, P4HB, AC145207.2, ARHGDIA, SIRT7, MAFG, AC145207.7, FASN, CCDC57, AC132872.1, FN3K, MIR8078, ROCK1P1, THOC1, ENSG00000263884, ENSG00000266397,
LPIN2, DLGAP1, DLGAP1-AS3, DLGAP1-AS5, ARHGAP28, ENSG00000266441, LRRC30, RAB12, AP005432.1, MPPE1, AP001269.4, IMPA2, TUBB6, SPIRE1, AP005482.2, AP002505.3, ENSG00000279275, ANKRD20A5P, CYP4F35P, ABHD3, ENSG00000283084, NPC1, OSBPL1A, IMPACT, LINC01915,
RNF138, ENSG00000265008, LOC112268208, ZNF396, ENSG00000267583, RPRD1A, FHOD3, PIK3C3, AC087683.3, LINC00907, ARK2N, IER3IP1, ENSG00000267228, SMAD2, CTIF, SMAD7, DYM, LIPG, ACAA2, SCARNA17, ENSG00000252139, ENSG00000267322, CFAP53, SKA1, MRO,
SMAD4, ENSG00000289868, AC105105.2, MALT1, MALT1-AS1, ZNF532, SEC11C, CPLX4, LMAN1, ENSG00000267620, ZCCHC2, AC005909.1, DOK6, TIMM21, FBXO15, ZNF516, ZNF516-DT, ZNF236, ZNF236-DT, ATP9B, ENSG00000279637, TXNL4A, MADCAM1, BSG, ENSG00000267751,
RNF126, AC004156.1, MED16, RNU6-9, WDR18, STK11, MIDN, CIRBP, GAMT, RPS15, AC027307.3, AC012615.4, ABHD17A, ADAT3, SCAMP4, AP3D1, SF3A2, AMH, MIR4321, OAZ1, ENSG00000273734, SPPL2B, LSM7, SLC39A3, ENSG00000267001,
THOP1, ZNF57, ENSG00000288906, TLE6, GNA11, HMG20B, CACTIN, APBA3, MRPL54, DAPK3, AC016586.1, CHAF1A, UBXN6, PLIN5, AC005339.1, DPP9-AS1, PTPRS, DUS3L, NDUFA11, ENSG00000267740, CLPP, AC011491.3, ALKBH7, ZNF557, MBD3L3,
ENSG00000269153, TGFBR3L, CTXN1, TIMM44, AC010336.8, CERS4, ENSG00000167774, RPS28, NDUFA7, RAB11B-AS1, ZNF558, MBD3L1, ZNF177, ZNF562, FBXL12, UBL5, PIN1, PIN1-DT, SNORD105, DNMT1, ICAM4-AS1, RAVER1, AC114271.1, TYK2, S1PR5,
KRI1, CDKN2D, ILF3, QTRT1, SPC24, KANK2, ECSIT, ZNF833P, ZNF441, ZNF440, ZNF439, ENSG00000278897, ZNF69, ZNF433, ENSG00000257355, ZNF878, ENSG00000213297, ZNF625, ZNF563, ZNF443, ENSG00000268870, AC010422.2, GNG14, TNPO2, JUNB,
DAND5, AC011446.3, ENSG00000267519, BRME1, CC2D1A, PODNL1, DCAF15, RFX1, AC022098.4, PRKACA, PKN1, TECR, MIR639, ENSG00000268564, AKAP8L, EPS15L1, ENSG00000289330, CHERP, AC008764.6, AC008764.7, ENSG00000279748, AC008737.3, USE1, NR2F6, PGLS-DT,
PGLS, MAP1S, SLC5A5, ENSG00000279617, IL12RB1, MAST3, IFI30, PDE4C, LSM4, PGPEP1, SSBP4, ISYNA1, UBA52, KLHL26, COPE, DDX49, HOMER3, SLC25A42, RNU6-1028P, GATAD2A, ENSG00000259242, GMIP, ZNF253, ZNF93, ZNF737,
LOC105372321, BNIP3P26, ZNF100, ZNF492, ZNF730, LINC01224, LINC00662, LINC02987, AC005381.1, UQCRFS1, UQCRFS1-DT, ZNF536, ENSG00000289187, PEPD, CHST8, WTIP, GRAMD1A, ENSG00000269303, USF2, KIRREL2, ENSG00000266973, ZNF850, ZNF850-DT, ZNF383, ZFP30,
SIPA1L3, WDR87, AC008395.1, TSLIG3C, MAP4K1, EIF3K, LGALS4, ECH1, SIRT2, NFKBIB, CCER2, LRFN1, PAF1, MED29, ENSG00000288919, PLEKHG2, DYRK1B, PSMC4, ZNF546, ZNF780A, AC005614.1, ENSG00000269749, PLD3, COQ8B, RAB4B,
ENSG00000171570, EGLN2, CCDC97, LOC105372401, TMEM91, EXOSC5, BCKDHA, DMAC2, RABAC1, ATP1A3, ENSG00000285505, TMEM145, LIPE, PHLDB3, ZNF576, IRGQ, SRRM5, ZNF226, AC138470.2, ZNF235, TOMM40, ENSG00000267282, APOC2, CLASRP, PPM1N,
VASP, EML2, SIX5, ENSG00000267395, ENSG00000268434, FOXA3, PPP5C, AC008622.2, ENSG00000269014, ZC3H4, MIR3190, MIR3191, INAFM1, NAPA, BICRA, BICRA-AS2, NOP53, AC011466.1, ZNF114, ENSG00000268186, GRIN2D, SULT2B1, DBP, CA11, NTN5,
RASIP1, IZUMO1, RPL13A, ENSG00000269352, VRK3, ZNF473, ZNF473CR, ZNF473-AS1, ENSG00000287001, ENSG00000289950, AC010325.2, CLDND2, ZNF175, ENSG00000289967, ENSG00000269388, LINC01530, ZNF649, ZNF350, ZNF615, ZNF841, ZNF808, LOC137778871, ZNF83, LOC122539214, ZNF611
